Organism: Xenopus laevis
Source: Gene Ontology annotations
Aspect: biological process
Evidence codes: IEA electronic annotation

Genes annotated directly (3):
- esr1.L (estrogen receptor 1 L homeolog): acts upstream of or within, IEA
- esr1.S (estrogen receptor 1 S homeolog): acts upstream of or within, IEA
- pgr.S (progesterone receptor S homeolog): acts upstream of or within, IEA

Further genes annotated to more specific terms (8):
- ar.L (androgen receptor L homeolog)
- esr2.L (estrogen receptor 2 L homeolog)
- nr3c1.L (nuclear receptor subfamily 3 group C member 1 L homeolog)
- nr3c1.S (nuclear receptor subfamily 3 group C member 1 S homeolog)
- rwdd1.L (RWD domain containing 1 L homeolog)
- rwdd1.S (RWD domain containing 1 S homeolog)
- ube3a.L (ubiquitin protein ligase E3A (human papilloma virus E6-associated protein, Angelman syndrome) L homeolog)
- ube3a.S (ubiquitin protein ligase E3A (human papilloma virus E6-associated protein, Angelman syndrome) S homeolog)

GO term: steroid hormone receptor signaling pathway
The series of molecular signals mediated by a steroid hormone binding to a receptor.
Identifier: GO:0043401
Synonyms: steroid hormone mediated signalling; steroid hormone-mediated signaling pathway
Parent terms: is a hormone-mediated signaling pathway; part of cellular response to steroid hormone stimulus
Child terms with annotated genes: nuclear receptor-mediated steroid hormone signaling pathway (8)
